Organism: Homo sapiens
Source: MSigDB 2026.2.Hs, GO biological process

Members (7):
ASS1, BASP1, DISP1, MSC, STRA6, TCF21, WT1

Set: GOBP_DIAPHRAGM_DEVELOPMENT
diaphragm development
Exact source: GO:0060539
